Organism: Nakaseomyces glabratus CBS 138
Source: Gene Ontology annotations
Aspect: biological process
Evidence codes: IEA electronic annotation

Genes annotated directly (2):
- AIP1 (Aip1p): acts upstream of or within, IEA
- COF1 (cofilin): acts upstream of or within, IEA

GO term: actin filament severing
The process in which an actin filament is broken down into smaller filaments.
Identifier: GO:0051014
Synonyms: F-actin severing
Parent terms: is a actin filament-based process
